Organism: Homo sapiens
Source: Enrichr library UK Biobank GWAS v1
Set type: genes mapped to variants associated with a trait
Resource: https://www.ukbiobank.ac.uk/tag/gwas/

Genes (221):
ABCG1, ACKR3, ADGRL2, AFDN, AMZ2, ANKRD30A, APP, ARGLU1, ARHGAP20, ARHGAP42, ARHGAP5, ARL4A, ARMC1, ARPP21, ASXL3, ATP6V1H, BACH2, BCAS3, BHLHA9, C16orf95, C1QTNF7, C6orf118, CAMK2D, CAMKMT, CATSPERB,
CCDC88C, CD28, CD86, CDC42BPG, CDH18, CDH8, CDX4, CLXN, CNKSR2, CNPY1, CNTN5, COL6A5, COLEC10, COPS2, COX7C, CR1, CTBP2, CTNNBL1, CYLC2, DACH2, DAOA, DCAF12L2, DCC, DCLK2, DDX19B,
DMRT2, DPH6, DPP6, DPYD, DSC3, DTNB, DTNBP1, DYNC1I1, DYNLRB2, DYRK2, EFNA5, EGFR, EHMT1, EPHA5, ERCC4, EYA4, FAM135B, FAM47B, FANCL, FANK1, FBXO40, FCRL5, FHIP1A, FOXA2, FOXF2,
FUT8, GBE1, GH2, GPCPD1, GPHN, GRIP1, GRK7, HCK, HCN1, HINT1, HNF4G, HOXB3, HS3ST1, HS3ST4, HTR2C, HYDIN, IFNK, IL16, IPO11, IRS1, IRX1, IRX4, KCNAB1, KCNIP4, KCNJ2,
KHDRBS3, KLLN, KSR2, KY, LACC1, LAMC1, LDLRAD4, LILRA6, LOXHD1, LRFN5, LRP1B, LZTS1, MACROD1, MAGEA8, MAML2, MANEA, MAOA, MAP2, MCPH1, MICOS10-NBL1, MID1IP1, MINDY3, MINDY4, MIR646HG, MRPL39,
MSLN, MYO10, MYOF, MYOM1, MYRIP, NHLRC2, NR3C2, NRG1, NRXN1, NTM, NUDCD3, NUDT12, NUF2, ONECUT1, OTOF, OTOL1, PACRG, PCBP4, PCDH19, PCDH7, PDIA4, PDS5A, PGBD2, PHF21A, PIGG,
PLAC9, PLCH1, PLD1, PLSCR2, POU2F1, POU3F3, PRDM2, PRKACB, PRKCB, PRMT6, PROM1, PRSS42P, PRTG, PSMD6, PWWP3B, PYDC2, RAD51B, RALYL, RAPGEF6, RASGRP1, RBM41, RET, RHOU, RNF220, RPEL1,
RPL37A, RUNX1T1, SEC14L6, SERBP1, SETBP1, SETMAR, SLC47A1, SLIT2, SMARCA1, SMOC2, SNCA, SP2, SPATA18, SPCS3, SRSF6, ST3GAL6, STEAP3, SUCO, SYT9, TBC1D5, TBCD, TCF7L2, TENM3, TLE4, TMEM108,
TMEM196, TMEM64, TNFRSF8, TOPAZ1, TPM1, TRIM8, TRMT9B, TRPM6, TXNRD2, UHMK1, USP24, WDR44, WNT10A, XRCC2, YTHDF3, ZFHX3, ZMAT3, ZNF32, ZNF33B, ZNF521, ZYG11B

Gene list: Left 6mm asymmetry index 5157 raw
